Disease: Intermediate osteopetrosis
Species: Homo sapiens
Database: Orphanet rare diseases and associated genes
Description: A rare, genetic primary bone dysplasia with increased bone density characterized by susceptibility to fractures after minor trauma, anemia, and characteristic skeletal radiographic changes, such as sandwich vertebra, bone-within-bone appearance, Erlenmeyer-shaped femoral metaphysis, and mild osteosclerosis of the skull base. Dental anomalies and visual impairment secondary to optic nerve compression have been rarely described.
Identifier: ORPHA:210110
Parent terms: is a Osteopetrosis and related disorders; is a Inherited bone marrow failure disorder with immune defect

Associated genes (3):
- CLCN7 (Cl-/H+ antiporter 7): disease-causing germline mutation(s), PMID:12522560 PMID:20301306
- PLEKHM1 (pleckstrin homology and RUN domain containing M1): disease-causing germline mutation(s), PMID:17404618
- TCIRG1 (T cell immune regulator 1, ATPase H+ transporting V0 subunit a3): disease-causing germline mutation(s), PMID:24535816 PMID:25829125
